Organism: Bos taurus
Source: Gene Ontology annotations
Aspect: molecular function
Evidence codes: IEA electronic annotation

Genes annotated directly (1):
- CLEC4G (C-type lectin domain family 4 member G): enables, IEA

GO term: virus coreceptor activity
Combining with a virus component, and in cooperation with a nearby primary receptor, initiating a change in cell activity.
Identifier: GO:0120274
Synonyms: viral coreceptor activity
Parent terms: is a exogenous protein binding
